Toll-like receptor 1-Toll-like receptor 2 protein complex
Mus musculus, Gene Ontology annotations

A heterodimeric protein complex containing Toll-like receptor 1 (TLR1) and Toll-like receptor 2 (TLR2).

Identifier: GO:0035354
Synonyms: TLR1-TLR2 protein complex; TLR1:TLR2 complex; TLR2:TLR1 heterodimer; toll-like receptor TLR1:TLR2 heterodimeric complex
Parent terms: is a plasma membrane signaling receptor complex
Aspect: cellular component
Evidence codes: IBA biological aspect of ancestor; IEA electronic annotation; ISO sequence orthology

Genes annotated directly (2):
- Tlr1 (toll-like receptor 1): part of, ISO; IBA; IEA
- Tlr2 (toll-like receptor 2): part of, ISO; ISO PMID:17889651
